Organism: Homo sapiens
Source: GTRD 20.06 (part 1 of 16)
Method: at least one ChIP-seq meta-cluster of the factor in the promoter, -1000 to +100 bp from the transcription start site

Bound genes (38702):
LOC105370787, LINC02722, FAM185A, AL121761.1, PLPP1, NUCB2, RNU1-2, ENSG00000238221, AC024610.2, MLF1, LOC93463, ENSG00000249357, ARHGEF40, SP7, KMT5B, MIR616, RNASE9, AC090739.1, MUC15, ENSG00000244301, GTF2A1, GNB3, MIR1193, TEX50, RPL35AP22,
TXNDC8, ENSG00000276673, MTND5P2, GPR183, CYTH4, ENSG00000263433, SLC12A5-AS1, TMCC3, ENSG00000233644, LOC124903667, COL4A2, RPL11P5, GTF2IP5, RHOXF1-AS1, HRH1, ARHGAP19, ENSG00000277288, SLC1A6, ENSG00000229152, KRTAP9-8, MIR3136, LRG1, SAMSN1, ZNF518A, ENSG00000227713,
MIR583, AC073575.2, AC005832.1, HAUS5, ENSG00000158747, ENSG00000230185, SYNPO2L-AS1, ENSG00000280033, ENSG00000271063, SNAP25-AS1, RNU11-2P, LRRC57, TSPAN10, AC007221.1, RRAGD, ENSG00000223546, PIK3R4, ASIC5, BCL2L12, ENSG00000231525, SCIRT, ENSG00000270945, MRPL57P7, NELFE, RPS2P8,
ENSG00000236439, NUDT11, AC124067.2, CARM1, AC022182.1, ENSG00000225194, PTDSS1, MIR4439, AC073530.1, BLMH, TCF25, MYL6B, ASF1A, HAVCR1P1, TRPC6P8, AC108488.1, AC092070.4, HYMAI, GLT8D2, ENSG00000231822, ENSG00000261514, ENSG00000279077, ENSG00000251368, RNA5SP247, RPS27AP4,
PCMTD1, NOG, ENSG00000219784, ENSG00000236008, RPL7AP21, DNAJC9-AS1, AL138820.1, ENSG00000231764, IARS2, MIEF2, ENSG00000251254, SLC35G2, ENSG00000249028, LSM8, ENSG00000149557, ENSG00000251196, PNLIPRP1, BCRP8, ENSG00000280359, LINC01393, AC021594.2, ENSG00000264920, TRNT1, ENSG00000213604, TRIM72,
ENSG00000278842, SYNJ2BP, EVL, ENSG00000234383, GRAMD1B, RNU6-1289P, RBIS, ENSG00000279865, ENSG00000268997, KCNK5, PPM1J, VN1R107P, CUBN, STRN4, ENSG00000248343, FADS2, SERF2, NADK2, PDCD1LG2, NDUFAF6, RSBN1, PDE7B, DECR1, RPS10P13, AL136307.1,
RNU6-213P, GPRASP2, AC007638.1, ENSG00000227078, AC068205.1, ENSG00000280128, TBX2, ENSG00000232994, TP53I11, CHCHD2P11, AATF, SPATA9, MIR33B, AC090510.2, AC009495.2, AL355994.3, QNG1, WAC, ENSG00000242908, RN7SL69P, RN7SL785P, GPALPP1, KRT222, ENSG00000254953, MIR1976,
RPL8P4, AC013731.1, ENSG00000262623, MIR3164, RNA5SP292, TMEM144, DPP9-AS1, MIR2117HG, MKRN3, ENSG00000270753, AL512444.1, ENSG00000280378, ENSG00000254023, AC005332.5, ENSG00000273736, TPBGL, CACNB3, MBOAT7, KCNH7, CARD14, CST4, CCL16, PSEN1, ENSG00000263370, ADGRB2,
ZNF670, MYEOV, SNORD19B, ENSG00000230485, AL109954.1, DDX39B, MIR490, ZFAS1, SMIM23, RNU6-1163P, AC104116.1, ZNF664, NCSTNP1, ENSG00000219529, CS, DIO2-AS1, ENSG00000256100, MAP2, NLGN1-AS1, TAF5, AQP7, ENSG00000260209, MANEALP1, ATG13, CCDC90B,
CD47, LRPPRC, ENSG00000269476, AC009269.5, ENSG00000279495, AGGF1P7, RNA5SP404, FAM215A, NHSL3, TMEM64, DAW1, EHHADH, CD274, NMTRQ-TTG12-1, ENSG00000257488, OLAH, MIR216B, FAM86C1P, AC103843.1, TEKT4P3, DLGAP1-AS6, TFAM, AC008026.3, TRAJ7, CDC42P1,
NHERF2, MIR1915, MEMO1P4, ENSG00000243404, COLCA1, AC009137.1, KRABD5, COXFA4P3, CFD, AL138831.2, RPUSD4, AP003969.1, AC009065.7, LINC02131, TRPA1, ACE2, OR56B4, FAM171A2, GTF3C4, IGLV2-8, LINC01969, ENSG00000232897, MYCNUT, FBXW4, ENSG00000230146,
ZIC1, LYPD6B, CDK14, MIR371A, AC116913.1, RIPK2, AC012464.2, SLC26A8, RUNDC1, SYNPR, DCDC2B, ENSG00000252409, ENSG00000267561, ENSG00000253677, STAT4-AS1, DHX9, NAIF1, TBR1, LINC02125, KCNK3, MYL5, ENSG00000255270, LOC101928893, ENSG00000231513, ENSG00000267265,
FAR2P2, CRNKL1, AL671710.1, ATP1B2, MIR4642, SEPTIN10, RNU6-471P, ZNF3, ENSG00000266296, PTPRC-AS1, ZBTB14, PIWIL4-AS1, ARHGEF39, TMEM86A, LOC102723323, PER1, OR1H1P, SOCS5, ENSG00000198106, ENSG00000235090, PPP3R1, ENSG00000249599, CDCP2, BTN2A1, C12orf76,
LINC03051, ENSG00000224535, ENSG00000239556, ENSG00000249209, ZNF786, ENSG00000259657, VPS72, TNFAIP2, LOC105377543, KLHL30, LINC02165, PABPC4L, AC234775.3, FMO4, SLC25A14, CRYBA2, ENSG00000264296, KIAA1614, ENSG00000270352, ENSG00000268034, PANX1, RPL18AP4, RNA5SP371, AC010731.2, PSMB1,
LINC01554, CHCHD4P1, NPHP3-ACAD11, ARL2BP, AC092802.3, REV3L, TCEANC, LINC01932, RNU6-1086P, DMRT1, TPRXL, APCDD1L, ENSG00000229497, AC018814.1, RPS2P11, MIR7977, TXNDC15, LOC124906145, ENSG00000256420, RPL37P25, ENSG00000277981, ENSG00000233292, GPX5, MED19, SCLY,
ENSG00000279054, TMEM39A, ENSG00000224412, SENP2, MAZ, MIR6832, LOC101928417, ENSG00000248510, RPL6P4, AL109614.1, GRK4, AC022400.4, PNCK, AC132192.1, RPS16P1, APPL2, NPHS1, IFI44L, GNRH1, CAP1P1, EPHX3, AL445471.2, AC025773.1, ABHD3, ENSG00000257119,
CYP2J2, C1orf115, AL137003.2, MTND5P16, IL19, PLPP2, ENSG00000280367, TRBV27, ENSG00000249985, EPS8, NODAL, ENSG00000229944, SLIRP-OT1, TSPYL6, GPANK1, SAP25, SCRT1, ENSG00000244932, RNU6-1275P, RN7SL555P, GMDS-DT, SEC16A, SNORD13E, CMC1, SPAG7,
AC008415.1, DCBLD1, POPDC1-AS1, GRK2, TMEM243, BRD3OS, RDXP1, PHYHIPL, AC104803.1, RN7SL169P, ANKRD54, RNU6-684P, CYB561D1, ITGA10, RPL7AP5, WDR12, RASSF7, LPGAT1P1, TSPO, ENSG00000224337, MIR6807, AC091860.2, ENSG00000258790, HECW2, LDOC1,
ENSG00000222024, ENSG00000258963, PDE1A, ATP12A, RPSAP45, SSTR3, USP19, UBE2M, LINC01387, ENSG00000259641, AC012409.1, MTCO2P21, RNA5SP78, ZNF407, LOC100420008, ENSG00000259874, HOXA11, ELAC1, AC079385.2, BCL2L1, MIR5190, AC007907.1, LOC100505774, MIR3185, CMPK2,
AC024337.2, ACTG1, AKIRIN1, KIAA0232, HAPSTR1, AC007014.1, DAO, CDH13-AS2, POLR2M, ROPN1L, TRBV21OR9-2, ENSG00000238045, CPLANE2, FCF1P5, SLFN13, TEX56P, C3orf49, SCAT2, BCL7B, PSD3, AC044802.2, CCDC74BP1, ENSG00000279106, RNU6-928P, VPS29,
ENSG00000244193, ENSG00000280406, KHDC1L, LUZP1, ARHGEF7, WASF2, RPS15AP14, ENSG00000259121, ENSG00000228663, AC073569.3, ENSG00000257411, EXOSC4, MTRES1P1, CXCL6, ENSG00000216621, AC021979.2, ENSG00000260441, MEIOC, RIPPLY2, AC025437.1, ENSG00000237212, DRD2, IGLVI-42, AL359095.1, HMGCS2,
MIR6730, ENSG00000274322, SAP30BP-AS1, CUTC, TARDBP, DENND3-AS1, SLC30A10, ENSG00000213137, H2AC15, ENSG00000278908, MBD3, HAPLN2, DUS4L, ENSG00000273712, ENSG00000261863, ZSWIM3, TBC1D9, SLC7A8, RNU1-17P, RAB32, COQ2, C5orf22, ENSG00000268858, ST13P12, PAGR1,
RNU6-531P, PTPRA, AL603756.1, AL160291.1, AC092140.1, DDX28, IL13RA1, ADH1B, LOC105377438, CLEC4M, ENSG00000280239, R3HDM4, ENSG00000169084, ZXDA, DHX33, ILF2, HIVEP3, RNA5SP287, PRDX5, RNU5A-2P, ZNF311, MIR17HG, LOC100130612, SLC39A1, ENSG00000275905,
BRAP, DDAH1, TGDS, ARAP2, SLC39A13, EGF, ENSG00000199815, AC010422.4, LINC01553, REL, RN7SL30P, SH2D1B, C14orf119, HMGXB3, ZNF829, CST5, AP000997.2, CDCP1, BMPR1B, LINC00210, TNFRSF11B, P2RY10, FMO1, TMEM238L, TBC1D14,
MAP7D1, ENSG00000256377, AC025176.1, TRIM13, ENSG00000260165, AC087393.2, MARCHF10-DT, ENSG00000277830, LOC124900369, AC013452.2, RIT1, AC099753.1, AC027682.4, PCDHGB6, RPS6KC1, ENSG00000279423, SPAG6, GPIHBP1, LINC01132, AC092620.2, FLT3LG, ENSG00000248764, AC123595.2, LINC01815, POFUT4,
ZNF540, RAD51AP2, HERC3, RPL21P85, SCAND1, TLX1NB, ITPR3, ASTL, SON, SCARNA16, SLC38A12, TSNAX-DISC1, ENSG00000279699, ARHGAP32, ZFHX2, AL359915.1, C6orf52, ANKRD20A8P, GSTCD, ENSG00000280141, TMEM238, AC099541.1, CRIM1, MIR3171, AC113192.3,
ENSG00000268053, LINC02013, RNU4-9P, AL162171.1, TLE7, PRDX4, KLRB1, IL10RB, LOC105371200, AC018946.1, AC099542.1, EFCAB6-DT, AC003988.1, RSL1D1, AC009053.2, RN7SKP58, RNA5SP155, C2CD4D, ENSG00000236099, ZNF789, PTX3, S100A5, C16orf46, AKT3, ENSG00000254518,
GLS2, ARHGEF38-IT1, TIMM44, SPN, ENSG00000235888, COL10A1, ENSG00000229303, WFDC5, TMEM201, LINC01982, AL049569.1, ENSG00000223349, AL133297.1, PCDH18, ENSG00000273628, AC111198.1, ENSG00000261611, AL110292.1, GRHPR, HLA-V, MTMR9LP, PRRT1, AC008525.2, LOC100996437, SNORD23,
FBP1, LRRC31, RNU6-951P, ZPLD1, ENSG00000253981, BACE1-AS, CCDC42, ENSG00000230372, CCDC152, KLK4, DUSP11, ENSG00000274259, RPL3L, ENSG00000235681, SERPINB13, PAGE3, AL022310.1, ADAMTSL4-AS2, ENSG00000224987, FXR1, CAPN5, AC010207.1, LINC03126, COXFA4L3, CRYZL2P,
TAFA4, GJD2-DT, SNORA20B, LINC03019, ENSG00000197536, C1RL, AL136131.2, GZMM, SSBL3P, RDH10-AS1, ENSG00000236796, AMN1, ENSG00000275958, AC104260.1, ZNF292, ENSG00000257135, TTC31, RPL32P32, S100A1, ENSG00000279671, ENSG00000223920, EHMT2-AS1, UBL4A, CNEP1R1, PAX5,
FOXN2, GHR, LARP1B, ALKBH3, KRT18P58, FBXO47, NUCKS1, AC011468.5, HGFAC, ENSG00000256756, RPL21P1, ENSG00000254010, AC006974.2, KPNA2, ZP3, PRKAR1B-AS2, CALCOCO2, ENSG00000275017, ATP5MG, AURKC, CDH16, NMNAT1, ENSG00000270405, C20orf202, LRRC7,
USP47, LINC02140, ENSG00000275134, EDNRB, LINC02209, CDYL, ENSG00000178636, STS, RNU6-254P, AL591503.1, ENSG00000278998, RSC1A1, AP1B1, CHIAP2, RPL21P125, RILPL2, EEF1A1P3, PPP4C, RN7SKP56, ADCY6-DT, BMP3, ENSG00000215447, DBF4P3, TRBV30, ENSG00000232065,
GMPSP1, MT-TV, AC117386.1, ATP4A, LOC105375344, QSOX2, RN7SL600P, GATAD2B, AC008011.2, GRM5P1, AC025287.3, RARA, TBX3, RPL23P8, ENSG00000275944, AL132765.2, MAPK15, CD83, AC011840.2, RN7SL3, SNORD12, ENSG00000272834, ENSG00000255299, AC091979.1, MYCNOS,
MIR323A, Z98752.1, DNAH12, TMEM203, GPR158-AS1, ENSG00000228283, ENSG00000283241, ENSG00000249416, ENSG00000249649, EGFL7, XPA, ENSG00000254310, ENSG00000214405, PCDH17, NIPSNAP1, MIR1255B2, PTTG1P2, C5AR1, RNU6-748P, THAP5, PJA2, ENSG00000232736, RPS11P7, AP001085.1, SNRPA1-DT,
TMEM150A, AL031985.3, FSTL4, RPL37P18, ENSG00000279704, ENSG00000265794, SFXN2, LTA, AC097532.2, RNU6-271P, FAM86KP, AP003354.2, WASH3P, LCLAT1, C1RL-AS1, RN7SKP277, RTBDN-AS1, ERP44, ENSG00000197912, MRPS18A, ENSG00000248903, MIR6072, PARS2, CAVIN2, CCDC198,
SLC17A9, ENSG00000238249, PPP1R35-AS1, ENSG00000270577, ANLN, TIAM2, ACSL3, ENSG00000228432, LSM11, LINC01750, RNA5SP382, ZBTB4, RNA5SP277, ENSG00000253799, LPO, AL162632.3, RASGEF1B, ENSG00000274845, AP000432.1, PRSS42P, PRKCD, CYP4F33P, THPO, BABAM1, LOC645482,
ITGA9, CYP2B7P, AC131009.3, LOC124900348, SLC30A9, XRCC6, SGK1, AP003049.2, CFTR-AS1, TRD-AS1, ENSG00000258535, ENSG00000223813, ENSG00000267745, LINC01947, ENSG00000275942, HOXC4, ENSG00000282432, ZGRF1, NDUFB8P1, PIGO-AS1, HSF2BP, PPP1R21, C1QTNF1-AS1, RN7SL487P, MARCHF4,
TAS2R63P, MIR153-1, GNS, MND1, GNAQ, AL158152.2, ENSG00000228453, ITPKC, NAPRT, AC087284.1, TPGS1, APBA1, ENSG00000256500, DUXAP1, SCFD1, HLF, GSG1L2, CRYBB2, BRAT1, DUT, STK11, TEKT3, LOC105374780, AC004837.3, RNU6-1154P,
AL512380.1, ENSG00000232185, ENSG00000249673, RNU6-1167P, ENSG00000248651, ATP9A, SEPHS1P6, AC104785.1, C11orf52, AC069285.2, ENSG00000263405, CDH11, ELL2, ENSG00000213999, RNU6-936P, ENSG00000257360, AC125611.3, ENSG00000280778, TJP2, AC006581.2, GLTC1, AC099518.6, LINC02909, HSD17B7, PARD6G-AS1,
TIMM8A, LDLR, CCKBR, BOK, ENSG00000256176, RN7SKP167, LOC124900541, RPL13AP25, CLCA3P, HNRNPA1P19, ENSG00000256557, ENSG00000273701, AC007785.1, MTCO1P20, AF123462.1, AP001107.3, AC084117.1, TRPV2, ENSG00000234323, PLXNC1, GGT7, CHI3L2, PSPH, DUBR, PCBP1-AS1,
AL157700.1, TMEM47, MIR3611, NCAPD2P1, RPS27AP5, SOX5-AS1, ENSG00000234925, LINC02102, PHF23, ARVCF, PNLIPRP3, ENSG00000273674, ENSG00000264874, FAM66C, AC107926.1, FXYD6-AS1, ENSG00000280130, EGR2, RPS3P6, RPS13P4, GMEB1, FAM131C, ARLNC1, ENSG00000259109, ENSG00000280073,
DUS1L, ENSG00000270287, ENSG00000213144, LOC124900362, RNF157-AS1, AP4E1, LOC100128939, CENPS, MIR887, CEP170, DNAJB5, RPL7P17, TSSK2, RAMP3, MTND3P10, KLRC3, VARS1, PRRT3-AS1, ENSG00000259826, ENSG00000254328, TDRD9, ENSG00000237453, C2orf80, ENSG00000217094, CDS2,
SNORD5, ZDHHC13, REELD1, ZSCAN5A-AS1, USP34-DT, MIR335, AC007566.1, RNA5SP46, DOP1A, ENSG00000258537, SYT8, FAM237B, ATPSCKMT, LINC02025, AC242426.2, ALMS1-IT1, CMAHP, AC090589.2, ENSG00000237728, HEXIM1, ENSG00000218902, SPTBN5, NSMCE1, TTBK1, RNU6-438P,
MIR6068, AC108156.1, PPM1G, TSTD1, TRPV1, ENSG00000259987, P3H3, AP2A2, ZACN, CBY1, SORBS2, ENSG00000267179, AC009318.3, SCG3, AC016876.3, ENSG00000213149, MIR142HG, MIR5706, ENSG00000213620, CHCHD1, LINC01558, ZNF45, AL020997.2, PNN-AS1, ZFAND5,
DCAF13, PEX11A, PLA2G6, SNORA46, KLHL20, GS1-204I12.4, AC009831.3, PPIA, TMPPE, AL449423.1, MIR6736, HABP4, CKMT2-AS1, ENSG00000254985, RNY1P6, ENSG00000264876, ENSG00000217825, KANSL1-AS1, U2AF1, AC087286.4, SCARNA15, ENSG00000261268, ENSG00000162840, AL132857.1, ENSG00000243491,
AC062020.1, CNDP1, PREP, YIPF3, ENSG00000225530, RPL21P71, ENSG00000271377, ENSG00000282381, PIDD1, ENSG00000276105, DMXL1, RASGEF1C, SEMA6A-AS1, AC019118.2, AL031587.2, RASGEF1A, SLC17A1, DPY19L3, IMPDH1, LINC02316, AC024475.1, LINC00290, GLB1L2, RN7SL566P, POTEH,
ZNG1E, KRTAP12-3, ALS2, RN7SL391P, SERPINE1, RAB11B-AS1, LOC101927164, SNORD63B, MALSU1, ENSG00000275811, SLC1A3, H2AC20, LINC02882, ENSG00000267121, MCRIP2, AC011899.3, AC007298.1, ENSG00000261094, SLC9A6, ENSG00000183432, CPOX, ENSG00000233313, AC004551.1, ATM, ENSG00000237612,
ENSG00000227959, MIR4289, GRID2IP, PKD1P6, MIR378J, TRPC4, ZNF354C, ENSG00000274760, EHD3, ENSG00000237082, MIR4495, CD93, ANKRD36B, SLC28A2-AS1, ZNF177, TUBGCP3, KIZ, GPHRA, FARP1, HEBP2, AC012065.1, LINC01126, RNA5SP141, ENSG00000270419, ENSG00000183674,
ENSG00000279609, IBA57-DT, SLC45A4-AS1, MRPL34, ENSG00000275585, TOPORS, CPLX2, RNA5SP353, PDE1C, AC013549.3, AC103809.1, C17orf100, ENSG00000230866, LINC02193, ENSG00000241112, TBX6, ENSG00000244382, LOC124900212, LGALS12, OSBPL10, NAT8, ENSG00000272381, SKA1, TRH, AC011466.3,
AL136309.4, LINC02205, ENSG00000270578, AC024559.1, ENSG00000279884, CNIH3, ANKRD37, FAM180A, SAXO6, LOC100507562, ENSG00000254268, ROMO1, AL353813.1, EMC4, SIX3, ZNF320, CLIC4, CACNA1G-AS1, ERLIN2, AC084211.1, SS18L2, CABP4, MIR3939, AC233702.5, ENSG00000234967,
AL161645.1, LOC105372988, TSLIG3B, TBC1D19, ISM1, ETFRF1, UBE2E2, MIR4725, PDCD6IPP1, AC011773.1, AC012368.1, CHMP2B, ENSG00000244061, AQP3, TLE4, ENSG00000279302, SNORD114-17, MIR4435-1, CACHD1, SPINDOC, CELA3B, ENSG00000253390, LPAR6, THAP3P1, AC093072.1,
CLEC14A, AL158071.5, SLC25A21, F2, AC104458.1, AL157831.2, PISD, EPHB1, AC113137.1, RNU6-504P, ENSG00000228169, FAM76A, ENSG00000187653, NFYA, AC012413.1, CCER2, OSTF1, AC100835.1, LMAN1, ENSG00000259288, BTBD3, RHEB, ENSG00000274691, ENSG00000248394, ENSG00000226652,
PLA2G15, ENSG00000251583, RAVER2, LOC105374629, C9orf43, AMOTL1, AL360091.1, TRGV4, AC020661.4, WNT11, PRR23A, MAP4K1, ACTR2, AC093277.1, TUBG2, ITGA1, DEUP1, RPS16P2, ENPP7P8, NTAQ1, ENSG00000267102, TAF1C, MAN1C1, DRGX, CSTPP1,
SEC62, ABHD4, LOC105374409, CTAGE14P, ENSG00000225671, ENSG00000214880, ENSG00000270680, ENSG00000237716, AC034238.2, ENSG00000213352, MYO5A, TAX1BP1-AS1, RN7SL333P, MIR4796, NGLY1, PROSER3, ASRGL1, SLC51A, ENSG00000233396, MSH4, MYMK, AC008906.2, TLCD3A, ENSG00000264148, PTPRN,
MYO3A, ENSG00000267168, AL020996.3, GATD1, MPV17L, ENSG00000280153, SNX18, CCL5-AS1, ECT2L, RN7SL558P, TK2, NEMP2-DT, FBRSL1, GNPTAB, ZNF571, AC008115.4, SOWAHB, AC005920.2, DAPK1, DENND4A, BRF1, MRM1, PDXDC1, PWP1, ENSG00000187870,
AKAP2, SLC25A17, ENSG00000245552, ENSG00000282728, MIR6806, MGC16275, ZNF414, DKFZP434A062, TENT5D, BHLHE22, TFIP11-DT, NKIRAS1, SCN5A, ENSG00000268015, DCUN1D5, ENSG00000267150, GDAP2, ENSG00000257074, AC007552.2, MT-ATP8, RASGRP2, PELO-AS1, AL139120.1, AC015818.2, TRAF6,
GALNTL5, MIR4767, AL133551.1, ENSG00000258504, ENSG00000231292, COQ8A, ABHD17A, ENSG00000259418, ENSG00000257802, ENSG00000250862, USP37, ENSG00000228829, AC123912.1, KIF26A, PRRG4, ENSG00000256646, AC011990.1, ENSG00000260678, ARL5A, ENSG00000261776, PITPNB, CSRP3, ELK1, FOXP1-AS1, RBM4B,
CRIP1, ANGPT2, ENSG00000248554, MT-TF, RNU6-549P, AL139099.4, LINC02880, RBM14, TRAJ27, FBXW4P1, EVA1C, RNU6-1007P, OAF, CD72, ENSG00000259669, ZFHX3-AS1, MIR5691, HOXA9, RNU6-1250P, AC087392.5, ENSG00000223847, RNA5SP530, AC008662.1, LOC105375635, LINC02733,
ENSG00000270443, AL133304.1, C10orf53, ENSG00000225112, LRTM1, PHF5A, PDZD7, NONO, GPR143, TRIP13, AL354726.1, ENSG00000229758, ENSG00000196205, SNORD4A, CFAP54, RNU4-62P, AC103591.3, SLC35F4, ENSG00000279223, OR4F6, SEC24D, ENSG00000277755, ENSG00000266448, SKIC8, TRIM62,
MTCO3P41, ENSG00000198526, YARS2, ITPRIP, RBM26-AS1, SNORD45B, CFAP126, MCUB, DPAGT1, ADRA2A, ZBED1, ENSG00000244753, EP400P1, SERPINB5, AC109462.2, SLC4A1, TRIM34, MYL7, SNORD95, AC092574.2, RIMS1, RNU6-709P, ENSG00000232480, ENSG00000250347, AC109462.1,
AC009505.1, POLDIP3, PRX, VPREB3, RN7SKP49, RN7SKP22, NUGGC, TWF2, AL591222.1, RPL7AP54, SNAP23, TRAJ20, WARS1, SLC7A11-AS1, PRND, CEP250, INKA1, L3MBTL4, MIR3686, AP002761.4, MIR181A1, C11orf96, ENSG00000240006, RNU1-47P, OR7G1,
ENSG00000225806, AL031432.1, AC005618.3, ENSG00000243094, LINC02017, ENSG00000245958, NSG1, ACSM3, ENSG00000283403, BCDIN3D-AS1, LINC01392, ENSG00000259367, OR5B19P, AC114956.3, PRICKLE4, PPP4R1, RPS10, LOC105375781, ASGR1, C19orf38, RASL12, ENSG00000248275, SNORD92, CELF1, SMIM31,
SNORA80A, ALDH2, PAQR5, MAPK8IP2, AC010445.1, AC239868.3, SSR1P2, ENSG00000278915, ENSG00000236908, PRKCI, RNA5SP406, ZNF90, DCAF8, ZNF878, MTND2P8, PLSCR4P1, FAM220A, JPH1, RNU7-81P, LINC02594, SMCR2, LOC100419761, FZD6, AL158211.2, ENSG00000245910,
TCF23, LINC01623, KCNH6, ENSG00000279071, AC113146.1, LINC01564, MIR4654, SYCP1, AL591770.1, ENSG00000283679, SLC35H1, AL022334.2, ZCWPW2, RNU6-844P, CDK10, OTOAP1, ENSG00000257611, AC093459.1, MIR1293, ENSG00000275131, MAGEA4, ENSG00000275871, RPL36P6, AC107909.1, BMPER,
LINC02444, BOLA2B, C8orf82, ZNF454, ENSG00000252569, ENSG00000255965, AL080251.1, ENSG00000272933, GPR153, ENSG00000232734, AC026471.1, ENSG00000203804, TUBB4A, ENSG00000237639, ELMOD3, MIR5585, ENSG00000238058, RPL17P5, ENSG00000231162, PRORP, ZBTB34, SLC10A6, LOC100506271, FBXW11, SYNCRIP,
AC011753.2, DNM1P46, HSD17B3, ENSG00000271251, WNK4, LOC100421658, ZC3H11A, RPS4XP6, AC117490.2, CTSA, RESP18, ENSG00000282940, AP002358.1, MB21D2, AC007922.1, RRAGB, AL050331.2, AC114763.2, ENSG00000220848, ADAD2, DMRT3, RNU6-1145P, LOC105375366, BECN1, KCNH5,
ENSG00000279957, ENSG00000227096, ENSG00000253887, ENSG00000224161, RPL9P11, EIF1B, ENSG00000177173, LINC01605, GTPBP1, SP140, AL807752.2, ENSG00000230865, ENSG00000241636, VSIR, DUSP6, RGP1, TAFA3, BACH1-IT1, LRRC17, ENSG00000248867, FSBP, CMTM4, YBX3, AQP10, ENSG00000267658,
OTUD7A, LINC02746, ENSG00000261265, AC106875.2, RNU6-53P, NUDT21, ENSG00000251215, ENSG00000224149, ZNF227, ACTN4P1, ENSG00000229970, LINC00958, CBLC, LOC124900217, ATP9B, ENSG00000254633, ENSG00000232505, GTF3C2-AS2, THBS1, MRPS31, MIR525, SLC24A3-AS1, MTHFS, MIR378C, PTPN9,
LUM, TEX51, GLA, LINC02739, NBPF1, EHBP1, AC004466.2, ENSG00000216624, RNF220, FRMD4B, KLF4, CST9, ENSG00000262651, ENSG00000278864, KCTD17, TCERG1L, FCER2, LOC101928107, RNU6-737P, ENSG00000133961, CRPPA-AS1, ENSG00000260924, GRIN1, ENSG00000218617, IER3IP1,
RBM46-AS1, TOP3A, NDUFB11P1, AC022695.3, ENSG00000254735, SSTR4, ENSG00000204110, LOC124900437, PCYT1B, SLC16A12, LINC00458, OTOS, AL122010.1, ENSG00000257683, HCG25, LINC01048, ZNF136, CFAP418, SMC1B, AEBP1, FLNC-AS1, AC108482.1, PEG3, RPL13AP26, ENSG00000229087,
LOC100422334, RN7SKP212, ENSG00000279362, RNU6-938P, ZNF594, ENSG00000197445, NEUROG1, C2orf69P4, ENSG00000259702, SHD, AL450344.1, ENOSF1, ENSG00000224452, RPL37A-DT, ENSG00000276141, LOC124906712, LINC02167, PDSS1, LSM2, SOX10, AL157904.1, POLI, ENSG00000213721, SNORD13D, MIR219B,
FBLN1, RNU4ATAC18P, KRT18P3, SNORD42A, RNU6-178P, OLR1, ATP5PDP1, PVR, ENSG00000281273, SNORD42B, AL592424.1, TPST1, HOXC11, LINC02864, AC053503.5, TAF6L, RN7SL849P, ENSG00000235408, RAB3C, CSPG5, SLCO2A1, MLC1, YIPF2, HLTF, PNPLA8,
BRINP2, ENSG00000226519, RN7SL716P, EFS, AK5, CCDC92B, AFAP1, LOC101927993, LINC02936, LINC02843, ENSG00000280245, RNU6-858P, RN7SKP258, RNU6-907P, ENSG00000233934, AC073257.2, MIR3166, MIOX, SUPT20H, CFAP410, ENPP4, RRM2, AC090425.3, CST9LP2, ODF2,
BAIAP2L2, ENSG00000282978, SMU1, ASIP, MIR516B1, NRL, LOC100533629, TRMT44, CDC14A, C8G, RNU6-293P, H2AX, VPS16, ENSG00000248117, SLC33A2, UGDH, ENSG00000279921, ENSG00000232115, TMEM266, RNU6ATAC2P, WASHC4, ISCA2, MAP6D1, ATXN7L3, TNIP2,
ENSG00000235944, LINC00613, AC022081.1, SH2D4B, TEX35, DBIL5P, EEF1A1P17, RNU6-1020P, AL157414.1, AC092590.1, RN7SL587P, RNU6-576P, ENSG00000249084, SGO1, ECH1, MXI1, DUT-AS1, WDPCP, ENSG00000233255, RN7SL479P, NUDT12, RRP15, AC118553.1, RNASEL, ENSG00000235955,
Z99916.3, ZNF484, HSFY3P, EFNA4-EFNA3, ENSG00000240869, PLS3-AS1, USH2A-AS2, AC068295.1, LINC00667, OXSM, CDK6-AS1, ENSG00000216378, BNIP3P17, SENP3, IFT81, ENSG00000256917, AP001172.1, AC107375.1, C16orf46-AS1, LUZP2, IFT172, LOC101928389, TDRD5, ENSG00000235595, ENSG00000064489,
ENSG00000177738, LCAT, ENSG00000280231, AC011891.2, AC105105.1, AL450990.1, FKBPL, ESS2, ENSG00000241572, AQP5-AS1, MIR3190, LINC02965, CRABP1, AC008914.1, LINC02953, CMKLR1, TRPC6P10, ACOT1, ENSG00000241810, SMARCC2, LZTS3, ENSG00000283332, OR4K17, AC113391.1, LCT-AS1,
LNX1-AS2, SNRPD3, RN7SL160P, PCDHB10, MTMR10, NXPH4, APOH, UFSP1, AL139099.2, NUP210L, MARCHF11-AS1, CD96, PRDM2, TBXAS1, RNU7-167P, SEMA6D, SUCO, AL078605.1, RNU6-745P, ENSG00000188459, TCEA1P4, SMIM15, IRAG2, CCDC60, AC019349.1,
RPS29P26, ANP32BP1, SLPI, IMP3, COX10, MTND4LP22, AC067750.1, LOC124902727, RAB31, MIRLET7IHG, RNA5SP257, RET, ZNF385B, AC104985.2, ZFYVE28, LOC124902815, UNG, NOTO, LINC02709, SP2, ENSG00000214552, LOC101929460, ENSG00000229120, ENSG00000283179, CCT8L1P,
ELP2, SF3B1, ENSG00000258168, AL138731.1, VGLL1, MCU, ENSG00000278867, ENSG00000257564, MIR30A, ENSG00000220125, ENSG00000220666, ZDHHC20P2, TUBB4B, ENSG00000260806, RPS29P19, LOC100133102, RAB2B, AF038458.2, ENSG00000215905, VPS51P10, AC034102.4, PUM2, TXNL1, AL049748.1, NTN3,
ENSG00000220583, STK32B, ST7-AS2, PDE8A, ENSG00000280161, C1QA, JDP2, ATP8B1, ATP6V1C2, KHK, DHRS13, ENSG00000273352, CCDC25, CHPF2, ENSG00000224984, LINC02210, CCDC170, TLCD4, ENSG00000220908, RABIF, SSTR2, MCOLN1, CTDSP2, AKR1D1, ENSG00000280042,
ENSG00000228643, AC012508.2, PLEKHG6, KCNA1, ENSG00000260152, AC021351.1, AL021707.6, NECAB3, TSEN34, ENSG00000271272, ENSG00000248916, LOC102723341, NUSAP1, RNU6-570P, EML6, RPL23AP22, TOMM6, RNA5SP275, DNAH14, PLOD3, HAS2, AC074344.2, RPS3AP37, NDUFC1, CLMP,
ENAH, F12, H2AZ2-DT, ENSG00000275948, DPYS, SPDYE4, PTPRE, AC020978.3, ENSG00000272662, AL162591.2, PPIP5K2, PBLD, MOB4, GAS2L1P2, ENSG00000214796, ENSG00000249098, LINS1, TRBJ2-6, ENSG00000231541, CRYGA, PARP1P1, LINC00885, ENSG00000278513, LINC02537, GPAA1,
TRAV32, AMD1, SNORA50A, MOCS2-DT, ENSG00000204253, CLPB, AP001107.4, CHST13, DEFA6, HMGCS1, MAX, ANKS1B, TUT4, LOC124904117, PPP6R3, H2AC7, TGFB1I1, ENSG00000255236, AC016751.1, AC040170.1, BABAM2, SYT5, AC073655.1, FABP1, AC005288.1,
CACYBPP3, RNU7-71P, AL513523.3, ENSG00000278922, GDPD3, MIR3684, TANGO6, MIR4256, AIF1, SNORD45A, ENSG00000225858, PAICSP2, ENSG00000275693, RPL13AP27, ENSG00000241754, ALPP, ENSG00000233708, LOC124903413, HBE1, ENSG00000239435, VN1R83P, TSPYL1, C9orf50, DHX8, CAMK4,
AC084809.1, RFX8, FREM3, AL137078.2, ENSG00000278973, AC010969.1, ENSG00000225334, RP1L1, RNA5SP222, ENSG00000215464, ACBD4, TREML1, AL360182.2, AP005120.1, ENSG00000248727, ENSG00000224647, RPS16P6, RBMS3-AS2, LINC01433, LINC01816, DBNDD2, PDXDC2P, VIRMA-DT, ENSG00000250071, ISLR,
RPL36P20, ENSG00000119812, NBPF25P, DISC1-IT1, GLRX5P3, CXCL11, FGL2, KCNIP3, CYP1A1, FN3KRP, TRAJ22, LINC00648, ENSG00000213630, RRM1, FGF14-AS2, AURKAIP1, ABCB11, MASP2, NOLC1, SCN1A, SMPD3, ENSG00000231726, FLT4, RNU6-1223P, MRPL12,
ENSG00000228407, AL139288.1, RNF2, AC011257.1, AC074194.1, ENSG00000250599, ENSG00000280311, ACSS1, ENSG00000283467, SELENOK, CAPNS1P1, AL136526.1, RNA5SP212, ENSG00000235438, LOC124900400, OCM2, MIR3146, SGMS2, AP000864.1, ATP5PBP2, TRAJ56, BHMT2, RUSC2, CTXN3, LOC105370489,
CGN, NBDY, NFIA-AS1, ZFP37, PTENP1, DDT, PHLDA1, ENSG00000280817, EFL1P2, FOXQ1, ENSG00000272180, AC009509.2, AL590714.1, LILRA2, AL929288.1, DISC1, AC011477.2, NECAB2, CNKSR2, BRMS1, ENSG00000258300, ANKRD33B, CEACAM16, ORM1, MAP3K7,
ENSG00000275645, PPP5C, ENSG00000246263, ENSG00000256879, COL6A5, ENSG00000229836, LOC101929073, ENSG00000204652, RNA5SP27, DCN, RN7SL789P, TUBG1, ABHD16B, OASL, MTCYBP34, ENSG00000216813, ENSG00000278861, LINC00881, F2R, RPL5P7, ENSG00000260622, LINC02596, RNU6-497P, ENSG00000277513, MIR5696,
H3C11, KNCN, ALOX12B, AL133553.1, ZNF682, NDUFAF3, SNORD113-1, LINC03040, AC026369.2, TMEM45A, FARS2-AS1, RNU7-23P, AC016152.1, RN7SL359P, ENSG00000213204, LIG1, ENSG00000248821, NELFB, ENSG00000275280, PARD6B, NGRNP4, AP005131.6, CHST7, DOCK11P1, VPS13C,
VIT, ENSG00000237982, CTXN1, ZDHHC20P3, AC005840.2, PHF8, MIR30D, AC093025.1, ENSG00000215105, RABGGTA, AFDN, ENSG00000242588, H3C12, SLC22A2, SERPINB8P1, AC109460.1, ENSG00000230477, DEPDC1, RAB33B, NME1-NME2, CFAP97D2, GPR20, ABHD2, TRIM25, ZNF717,
ZIC2, ENSG00000273812, MIR7973-1, VASH1, ENSG00000216775, AC009403.2, GPS2, BAHD1, AF111167.1, LOC100422399, AC011815.1, CLUHP3, RPL34P31, AC012213.2, ENSG00000198923, AC245187.2, AC008147.1, MIR548AZ, LOC124904137, AC009120.2, ENSG00000281620, DCAF11, ZNF705A, IK, AC005034.5,
RAB30, EYA3, AC005726.3, RIN2, FUT7, WHRN, RABL2A, TYMP, GSDMA, ENSG00000266076, AL359881.3, MAP2K4, AC005253.1, RNASE7, CTDSPL, AC087276.2, FKBP9, ENSG00000267144, ENSG00000271136, RNU6-415P, FBXO31, LAG3, CA4, ENSG00000258010, MRPL47,
LINC00345, RANBP3-DT, ENSG00000279589, ENSG00000257674, TBC1D28, RN7SL351P, ENSG00000232057, AC009097.4, MIR302F, AL049597.2, TMEM72-AS1, ENSG00000255342, COG7, ADAMTSL4, TCEAL5, NDUFA12, BICD1-AS1, KHDRBS3, KCTD11, RN7SL267P, ENSG00000184220, HMGB3P31, ENSG00000270228, USP22, PCID2,
COPS3P1, ENSG00000236409, MIR4493, PSMC6, MEGF11, SVIP, VTCN1, AC010300.1, TUBB8P6, OLFML2A, OR5K4, AC069185.1, ENSG00000151327, Z93930.2, ENSG00000279160, BDNF-AS, TMEM161A, MIR3925, LINC01398, ENSG00000228933, SNORA2A, UBR5, SLC12A4, ALPK1, RCN2,
AF230666.1, PPIAP58, ENSG00000255166, PLPP7, RNA5SP361, ENSG00000271335, RN7SL210P, EIF2D, MIR7-2, ENSG00000272969, ARHGEF12, VMA21, ENSG00000279341, POMT2, PRDM5, ENSG00000249069, FBXL15, AC068254.1, AL031663.3, FBXL6, B9D1, FOXH1, ARFIP1, ENSG00000257126, TRIM26BP,
SPRYD7, ATXN2-AS, POLH, LINC01331, Z83851.2, NFKBIE, SMIM20, MIR4668, KAT6B, FAM86GP, FSCN2, BRWD3, ENSG00000250651, ATP6V1G1P2, SLC25A51P4, SUMO2P19, ENSG00000216867, LINC00160, RNU6-1155P, UBP1, SPRR2E, IGHD7-27, AKR1C2, SOX30, PYCARD

Factor: FOXA2 (forkhead box A2)
